Evsa-T
Homo sapiens, Enrichr library DepMap WG CRISPR Screens Sanger CellLines 2019

Set type: genes whose CRISPR knockout reduces the fitness of a cancer cell line
Resource: https://depmap.org/

Genes (433):
AARS2, ACACA, ACIN1, ACLY, AGAP6, AHCY, AIRIM, AKT1, AMD1, ANKRD22, ANKRD49, ANLN, ARPC2, ASH2L, ATIC, ATP5F1B, ATP5F1C, ATP5PB, ATP5PD, ATP5PO, AZI2, AZIN1, BDP1, BIRC2, BLM,
BOLA3, BORA, BRD7, BRWD1, C1D, CAB39, CAD, CASTOR3P, CCDC172, CCDC51, CCNB1, CCNC, CD86, CDAN1, CDCA3, CDCA5, CDIN1, CDIPT, CENATAC, CEP192, CHCHD1, CIMAP3, CLEC18C, CMC1, CNOT9,
COA5, COASY, COX4I1, COX6B1, COX6C, COX7C, COXFA4, CPSF4, CRLS1, CSF3, CSTF1, CTDNEP1, CTPS1, CUL2, CXXC1, CYC1, CYCS, CYP2C8, DDX1, DDX3X, DDX51, DEFB125, DEFB128, DEFB129, DHODH,
DHPS, DIS3, DNAAF10, DNAJA1, DNAJC11, DNAJC9, DNM1L, DPCD, DPY30, DSTN, EAPP, EFCAB14, EFR3A, EIF3H, EIF4B, EIF4G1, EMC3, EMC7, EP300, ETFRF1, FADD, FAR2, FASN, FECH, FERMT2,
FIS1, FNTB, FOXK1, FPGS, FTSJ3, FXN, GABPB1, GATB, GFM1, GNG5, GRHL2, GSK3B, GTF2H2, GTF2H3, GTF2IRD2, GTF2IRD2B, H2AC18, H2AC19, H2BC10, H2BC18, H2BC21, H3C15, HCCS, HEPN1, HGF,
HMGN4, HMGN5, HNRNPA1L2, HSD17B10, HSD17B12, HSFY1, HSPD1, HUWE1, HYLS1, IDH3A, IKBKG, INO80B, INTS14, INTS15, INTS5, IPO9, ISCA1, ISCA2, ISY1-RAB43, KCTD10, KCTD9, KDM1A, KDSR, KIF18B, KIF2C,
KPNA4, KRTAP10-9, KRTAP4-12, KRTAP9-6, LCE2B, LDLR, LEMD2, LGALS9, LGALS9C, LGI1, LLPH, LRPPRC, LSM10, LYRM2, LYRM7, LZIC, MAD2L1BP, MAEA, MALSU1, MAP3K7, MAPKAP1, MAPRE1, MARCHF5, MARS2, MBTPS1,
MBTPS2, MCL1, MCPH1, MCTS1, MED19, METTL3, MIOS, MIR646HG, MLST8, MMEL1, MPZL2, MRGBP, MRM2, MRPL10, MRPL11, MRPL15, MRPL16, MRPL17, MRPL21, MRPL23, MRPL28, MRPL37, MRPL38, MRPL4, MRPL41,
MRPL42, MRPL43, MRPL46, MRPL47, MRPL48, MRPL53, MRPL55, MRPL9, MRPS11, MRPS12, MRPS16, MRPS18A, MRPS18C, MRPS25, MRPS26, MRPS28, MRPS30, MRPS33, MRPS34, MRPS35, MRPS5, MRPS6, MTFMT, MTG2, MTHFD1,
MTIF2, MTPAP, MYBL2, NAA30, NARS2, NASP, NCF1, NCKAP1, NDUFA11, NDUFA13, NDUFA3, NDUFAB1, NDUFAF8, NDUFC2, NDUFS2, NHLRC2, NMT1, NOC4L, NOP2, NOP9, NRBF2, NSMCE2, NT5C3A, NUDCD3, OGDH,
OIP5, OLA1, PAF1, PAGE5, PARS2, PCDH11X, PCGF1, PDCL, PDS5A, PET117, PFAS, PFDN5, PFN1, PIGC, PIGK, PIGY, PIK3C3, PIK3CB, PIK3R4, PINX1, POLR1E, POLRMT, POU5F1, PPIL1, PPP1R14B,
PPP1R15B, PPP4R2, PRAC1, PRAMEF22, PRAMEF7, PRB4, PRDX3, PREPL, PTGES3, PTK2, PTP4A1, QRSL1, RAB10, RARS2, RBM33, RFK, RGP1, RGS13, RHOA, RICTOR, RMI1, RNASEK, RNF103-CHMP3, RNF11, RPIA,
RPL10, RPL29, RPL39L, RPN1, RPN2, RPUSD4, RRAGA, RTCB, RTEL1, RWDD4, S100G, SAMD4B, SARS2, SCAF11, SCAF4, SCAP, SDHB, SDHD, SEC31A, SGF29, SKP2, SLC25A26, SLC25A46, SLC25A5, SLC25A51,
SLC31A1, SLC4A7, SLF1, SMG7, SNRPA, SOD2, SPANXA2, SPDEF, SPTLC2, STAMBP, STIL, STX4, STX5, STXBP3, SUMO2, SYNCRIP, TACC3, TADA2B, TAF5, TAFAZZIN, TALDO1, TAMM41, TARS2, TBCE, TCEAL7,
TCERG1, TECR, TELO2, TFAM, TFDP1, THAP11, THG1L, TIMM17A, TIMM22, TIMM23, TIMMDC1, TMEM45B, TMEM70, TMSB4Y, TNP1, TOMM20, TOMM70, TPRKB, TPTE, TPTE2, TRA2B, TRIM37, TRIM61, TRIM73, TRIP13,
TRMT10C, TRPM7, TUFM, TWNK, TXNRD1, TYMS, TYW2, UBA6, UBE2H, UBE2N, UCHL5, UGT1A8, UGT1A9, UMPS, UPK3BL1, UQCRB, UQCRC1, UQCRH, UROD, USP7, USP8, USP9X, UTP23, VBP1, VMA21,
VPS16, VPS36, VPS37A, VPS50, WAC, WAPL, WDR24, WDR55, WDR59, WDR74, WDR83, WFDC13, XRN1, YARS2, YEATS4, YES1, YIPF3, YME1L1, YPEL5, YWHAZ, ZBTB10, ZBTB7B, ZCRB1, ZFX, ZNF124,
ZNF143, ZNF273, ZNF284, ZNF69, ZNF705D, ZNF85, ZNHIT6, ZRSR2
